Organism: Homo sapiens
Source: Alliance of Genome Resources disease annotations
Evidence codes: IAGP association of genotype and phenotype; IEA electronic annotation

Associated genes (1):
- DTNBP1 (dystrobrevin binding protein 1): implicated, IAGP | implicated via orthology, IEA based on Dtnbp1 (Mmu)

Disease: Hermansky-Pudlak syndrome 7
A Hermansky-Pudlak syndrome that has material basis in homozygous mutation in the DTNBP1 gene on chromosome 6p22.3.
Identifier: DOID:0060545
Synonyms: DTNBP1-RELATED CONDITION; HPS7
Parent terms: is a Hermansky-Pudlak syndrome
